Organism: Mus musculus
Source: Mouse Genome Informatics, Mammalian Phenotype annotations of single-gene genotypes

Genes whose perturbation gives this phenotype (3):
- Antxr2 (anthrax toxin receptor 2): Antxr2<tm1.1Jkit>/Antxr2<tm1.1Jkit> PMID:22529944
- Cftr (CF transmembrane conductance regulator): Cftr<tm1Unc>/Cftr<tm1Unc> PMID:18325992; Cftr<tm1Kth>/Cftr<tm1Kth> PMID:18325992
- Hoxa13 (homeobox A13): Hoxa13<Hd>/Hoxa13<+> PMID:10569982; Hoxa13<Hd>/Hoxa13<Hd> PMID:10569982

Further genes annotated to more specific terms (8):
- Trp63 (transformation related protein 63)
- Loxl1 (lysyl oxidase-like 1)
- Ovol1 (ovo like zinc finger 1)
- Pax8 (paired box 8)
- Kiss1r (KISS1 receptor)
- Lhfpl2 (lipoma HMGIC fusion partner-like 2)
- Fancl (Fanconi anemia, complementation group L)
- Brca1 (breast cancer 1, early onset)

Phenotype: abnormal uterine cervix morphology
any structural anomaly of the lower opening of the uterus to the vagina
Identifier: MP:0001135
Synonyms: abnormal canalis cervicis uteri morphology; abnormal caudal segment of uterus morphology; abnormal cervical canal morphology; abnormal cervical canal of uterus morphology; abnormal cervix uteri morphology; abnormal neck of uterus morphology
Parent terms: is a abnormal uterus morphology
Child terms with annotated genes: dilated uterine cervix (4); abnormal uterine cervix epithelium morphology (2); abnormal uterine cervix size (3)
